Organism: Rattus norvegicus
Source: miRDB v6.0
Method: targets predicted by MirTarget, scored from 50 to 100; a score above 80 is most likely real

Predicted targets, score 80 to 90 (38):
- Acot2 (acyl-CoA thioesterase 2)
- B4galt3 (beta-1,4-galactosyltransferase 3)
- Ccdc25 (coiled-coil domain containing 25)
- Cmc1 (C-x(9)-C motif containing 1)
- Cpap (centrosome assembly and centriole elongation protein)
- Cycs (cytochrome c, somatic)
- Eny2 (ENY2, transcription and export complex 2 subunit)
- Etfdh (electron transfer flavoprotein dehydrogenase)
- Gclc (glutamate-cysteine ligase, catalytic subunit)
- Hnrnpr (heterogeneous nuclear ribonucleoprotein R)
- Kcnv1 (potassium voltage-gated channel modifier subfamily V member 1)
- Kdm1b (lysine demethylase 1B)
- Kics2 (KICSTOR subunit 2)
- Lyg1 (lysozyme G1)
- Mark3 (microtubule affinity regulating kinase 3)
- Mkrn1 (makorin ring finger protein 1)
- Mmd (monocyte to macrophage differentiation-associated)
- Mrrf (mitochondrial ribosome recycling factor)
- Naa40 (N(alpha)-acetyltransferase 40, NatD catalytic subunit)
- Nod2 (nucleotide-binding oligomerization domain containing 2)
- Paip1 (poly(A) binding protein interacting protein 1)
- Pccb (propionyl-CoA carboxylase subunit beta)
- Ppp3ca (protein phosphatase 3 catalytic subunit alpha)
- Rfx7 (regulatory factor X, 7)
- Rraga (Ras-related GTP binding A)
- Sesn3 (sestrin 3)
- Spag9 (sperm associated antigen 9)
- Srp54a (signal recognition particle 54A)
- Stam (signal transducing adaptor molecule)
- Syce3 (synaptonemal complex central element protein 3)
- Tbc1d19 (TBC1 domain family, member 19)
- Tbl1xr1 (TBL1X/Y related 1)
- Tdrd5 (tudor domain containing 5)
- Tmem216 (transmembrane protein 216)
- Tmpo (thymopoietin)
- Ttc13 (tetratricopeptide repeat domain 13)
- Wtap (WT1 associated protein)
- Ywhaz (tyrosine 3-monooxygenase/tryptophan 5-monooxygenase activation protein, zeta)

Predicted targets, score 90 to 100 (10):
Ark2n, Azin1, Cdk17, Cox18, Mapk8, Nr2f6, Oma1, Pik3cb, Plvap, Snx11

microRNA: rno-miR-433-3p
